resistance to chemicals: decreased (5-fluoroorotic acid)
Saccharomyces cerevisiae S288C, Saccharomyces Genome Database phenotype annotations

Parent terms: is a resistance to chemicals: decreased

Genes whose perturbation gives this phenotype (1):
- SGV1 (cyclin-dependent serine/threonine protein kinase SGV1): null, classical genetics PMID:25104842
